Organism: Homo sapiens
Source: ChEA3 tissue library, pancreas
Content: genes co-expressed with the factor in samples of this tissue

Co-expressed genes (300):
HELQ, ARL6, LAMTOR3, LNPK, FNIP1, ST13, UMAD1, PTEN, ZNF322, USP51, THNSL1, SCAMP1, ZHX1, ATP6V1A, UQCRB, ATP6V1C1, CCDC110, KBTBD7, TRIM23, RAD17, MMADHC, LYRM2, LMBRD2, SELENOT, HCFC2,
RNF13, GNPDA2, DCUN1D4, ZBED8, HMGCLL1, SCOC, CREBL2, UFSP2, TVP23B, TMEM167A, ASNSD1, TSNAX, UBE2W, ETFDH, ARL14EP, FBXL4, WDR5B, ABHD10, ANKRD46, ARB2A, RNF14, ZZZ3, ZNF420, RNF2, AKTIP,
ALDH9A1, APH1B, ING3, NAP1L3, UBA5, MGAT4A, ANXA7, ARL1, THAP5, NKIRAS1, NUDT12, FUNDC2, HDHD2, DYNC1LI1, GOPC, MICU2, RAB9B, ATF2, ANO5, CNOT7, SNX16, TMEM38B, ZBTB41, RRAGD, KLHL8,
NAP1L2, PDCL, TRAPPC13, TIGD6, CDC40, VPS37A, SPART, NDUFA5, ZNF25, NOAZFP, DYRK3, RLIG1, METTL14, ATP6V1E1, GHITM, TMEM232, NUCB2, RNF180, FAM114A2, TBC1D19, SRP54, CCDC121, IFIT5, RBM18, RCHY1,
PPP1CB, ACTR8, PRMT9, CRBN, SEC11C, FPGT, PIGK, TRIQK, PJA2, ATP6V1D, NAPB, CHMP5, PLRG1, ARMCX1, RPRD1A, LIN7C, TXNL1, GIN1, NAP1L5, FBXO8, DPH3, NAA20, CCNC, SCFD1, MAGEH1,
CASD1, KLHL2, PCMT1, WDR47, RNF146, COPS2, KLHL28, AASDH, ZNF271P, RNF6, PRELID3B, RCBTB1, EID1, BMI1, KBTBD6, SNX13, PLCL2, MIS12, ZFAND1, SNRNP48, TMX1, ALG2, MTMR9, SELENOF, CEP44,
SEC22B, DHFR2, CHUK, PDSS2, UNC50, CLCN3, RPL7, ATP6V1B2, ZBED8L, SLC30A9, ACTR6, KAT14, SLC30A5, APPL1, CFAP36, COX7A2L, LNP1, ARFIP1, KCNH1, DCK, RWDD4, SLC25A46, ERLEC1, CMTR2, HSDL1,
CDC37L1, ZNF24, PABIR1, SESN1, CYP2U1, EBAG9, KIFBP, FYTTD1, ZNF227, CBR4, ITFG1, DUSP19, RAB2A, ZNF540, ZDHHC2, ELAVL4, MKKS, ZNF252P, ZNF132, TMCO1, CHM, ZNF717, SLC16A9, ABHD6, GRSF1,
CHIC1, COMMD8, AP5M1, OCIAD1, SNAP91, ELOVL4, SCP2, BBS7, DMXL1, SLC25A12, SLC2A13, EMC2, ATG5, ETNK1, C1GALT1C1, KATNAL1, PCNP, SRBD1, ZNF569, NIPSNAP3A, RAB28, ARMCX3, GLRB, RAP1GDS1, NOL4,
EDEM3, KLHL12, TRMT10A, SLC39A9, PNMA2, CPE, ENPP4, CPNE3, MTMR6, SLC25A32, OTULINL, ELMOD2, SNX14, RCBTB2, AUH, AGGF1, MSANTD4, MAPRE1, PRKAR1A, SLC17A5, ARG2, ZNF615, FBXL3, PPP4R3B, NBEA,
SKIC3, TUSC3, ZFP62, ATG4A, PYROXD1, RNF130, ZNF770, SAR1A, SLC25A17, SMIM30, PRPF18, BBS10, SYT4, BBS12, GTF2H5, TRAM1L1, KCNG3, TXNDC15, CTNNA2, STXBP5, PTAR1, TTC33, NT5DC1, BMP5, FAM47E-STBD1,
NECAP1, CAPZA2, SH3GL2, NMD3, ATRNL1, TMX4, THUMPD3, EXOC5, ZNF709, TBC1D23, VWDE, ZSCAN26, RORB, CLCN4, SKP1, STAM2, SNX2, CHN1, SUCLA2, RRAGB, SLC25A20, BLOC1S2, ACOT13, EXOC2, RRM2B

Transcription factor: ZNF181 (zinc finger protein 181)
